# collagen type VIII trimer

Organism: Homo sapiens
Source: Gene Ontology annotations
Aspect: cellular component
Evidence codes: IEA electronic annotation; NAS non-traceable author statement; TAS traceable author statement

A collagen heterotrimer containing type VIII alpha chains; [alpha1(VIII)2]alpha2(VIII) and alpha1(VIII)[alpha2(VIII)]2 trimers have been observed; type VIII collagen triple helices associate to form regular hexagonal nets.

Genes annotated directly (2):
- COL8A2 (collagen type VIII alpha 2 chain): part of, TAS PMID:21421911; NAS PMID:29853175; TAS PMID:9438378
- COL8A1 (collagen type VIII alpha 1 chain): part of, TAS PMID:2029894; TAS PMID:21421911; NAS PMID:29853175; TAS PMID:9438378; 1 more

Identifier: GO:0005591
Parent terms: is a network-forming collagen trimer; part of hexagonal collagen network
